Organism: Bos taurus
Source: Gene Ontology annotations
Aspect: molecular function
Evidence codes: IBA biological aspect of ancestor; IDA direct assay; IEA electronic annotation

Genes annotated directly (2):
- OPN5 (opsin 5): enables, IEA
- RHO (rhodopsin): enables, IDA PMID:22066464; IDA PMID:22198838; IDA PMID:31300275; IBA

Genes annotated directly: enables, IBA (5):
GPR88, OPN1SW, RGR, RRH, OPN1LW

GO term: G protein-coupled photoreceptor activity
Combining with incidental electromagnetic radiation, particularly visible light, and transmitting the signal across the membrane by activating an associated G-protein; promotes the exchange of GDP for GTP on the alpha subunit of a heterotrimeric G-protein complex.
Identifier: GO:0008020
Synonyms: G protein coupled photoreceptor activity; G-protein coupled photoreceptor activity; photoreceptor activity, G-protein coupled
Parent terms: is a G protein-coupled receptor activity; is a photoreceptor activity
